# nucleolar part (GO:0044452)

Organism: Caenorhabditis elegans
Source: WormEnrichr library Coexpression Predicted GO Cellular Component 2018
Set type: genes predicted for the term from their co-expression with genes already linked to it

Genes (81):
snr-6, pmlr-1, elof-1, bir-1, csc-1, arv-1, blos-4, rpb-6, lin-54, emg-1, rnp-2, rsp-6, snrp-3, rsp-2, ssup-72, repo-1, hsb-1, cks-1, C08B6.8, glb-26, kbp-3, snfc-5, memb-1, dib-1, rpb-8,
phip-1, rpb-10, smo-1, snr-4, Y48A6B.3, kbp-5, rpb-11, lin-37, baf-1, rpb-12, ran-1, crn-1, htz-1, tipn-1, lsm-1, mdt-18, pot-1, mis-12, lsm-3, T01C3.2, snr-1, snr-5, rpb-7, ska-1, snr-3,
dhfr-1, dpy-30, utp-11, rbx-1, hmg-5, orc-2, W09C3.4, kbp-4, ZK856.11, mrg-1, csn-5, sftb-6, dnj-23, taf-10, apc-11, bud-31, cyn-12, rsp-4, kbp-2, lsm-4, hel-1, elb-1, rpb-5, W09G3.8, snu-13,
fndc-1, cyn-11, taf-13, spcs-2, rnp-3, mdf-2
